Organism: Homo sapiens
Source: Enrichr library GeDiPNet 2023
Set type: genes associated with a disease
Resource: http://gedipnet.bicnirrh.res.in/

Genes (514):
PRKAR1A TP53 PARN NFE2L2 OSTM1 ANK1 PUS1 LIG4 MT-TS1 FIP1L1 FTCD DDX41 TERC PLEKHM1 MTFMT IKBKG IDH1 SLC4A1 IFNG GNA14 RHAG G6PC1 IGF2 CDAN1 SLC29A3
MTHFR RTEL1 STIM1 NDUFV1 ERBB3 ELANE UGT1A6 ATG7 ARAP1 AK1 NUP98 CALR PHGDH LAMB3 NDUFA9 MTRR APC GCLC ALAD ACD RPL35 HAMP REN SF3B1 NDUFA10
MMAB RPL27 RPS15 HSPA9 NPM1 MCC ABCG8 TNFRSF10A DNAJC19 RPL36 UGT1A7 RFWD3 IFNGR1 ERCC3 LAMA3 PHKA2 PNPO RPS10 TGFB1 NUMA1 COX14 IKZF1 SLC7A7 RPS27 IFIH1
IGLV10-54 EPB41 PKLR DGKE ADA ZBTB16 COX20 TNFRSF13B HBB-LCR UNC13D ADAMTS13 MTR TNFRSF11A HLA-DRB1 NLRP3 SH2D1A GLRX5 ITGB3 MYSM1 RPS15A KRT14 CSF2 RARA PEPD ACAD8
PRDX1 ABCB6 KRAS GSS TERT ITK TBCE RPS17 PET100 FANCD2 USB1 HBA1 FOXP1 ACVR1 ICOS RPL13 LAMC2 PTF1A IDH2 FCGR2B MMACHC RPL23 ORAI1 RPS7 NOP10
BTK SLC25A13 G6PD TANGO2 MASTL UBE2T STING1 EWSR1 SPTB ZBTB24 MYD88 CASR AGGF1 GP1BA AK2 COL4A1 ASPG MT-TN MECOM SLC19A3 GTF2H5 RABEP1 GTF2E2 HBE1 KLF1
TBXAS1 ITGB4 G6PC3 RPS14 HPRT1 SLC25A38 RHCE NDUFAF3 PHF21A RPL5 RPS24 DNM1L TCIRG1 SHPK NDUFS8 NDUFV2 WRAP53 PIGT TFRC ALX4 NDUFA2 SLX4 BPGM CTLA4 PRKACG
ITGA2B EPB42 EPO FARSB SURF1 ZNF276 UMPS ALG8 COXFA4 NDUFS3 MPLKIP HPGD SCO1 SDHA YARS2 ABCB7 PSMB8 DNMT3B SPTA1 HOXD13 ZBTB20 RPS29 HLA-DQA1 IL2RG CRIPT
STX11 COG6 NDUFS4 RPS19 LMBRD1 FOXRED1 TCN1 STK11 CSF3 TET2 MMADHC ATG5 NDUFAF5 NDUFA12 WIPF1 HK1 SLC2A1 LAT FLI1 CBLIF HBG2 FANCB SAMD9L NPRL3 BIRC3
ALPL EIF2AK1 KIT NDUFA13 SLC11A2 SEC23B SNX10 TSR2 PTPN22 LARS1 MAOB IREB2 FMO3 SLC25A37 TYMP DNASE1 NSUN2 PML FANCG HELLS AGT KIF23 DCLRE1C PSAP CTC1
FANCL UGT1A4 DHFR CASK TRIM25 DIPK1A ACHE VPS45 STAT3 RBM8A EXT2 CAD EFL1 KMT2D NOD2 KIF15 IFT140 GALT SP110 IL3 NDUFAF6 MARS1 SMARCAL1 BMPR1A COX10
MALT1 PIGA SEC61A1 PGK1 PSMB4 ECHS1 KDM6A ABCD4 IL7R CD40LG MPIG6B GYPC THRA RPL11 ERCC6L2 BCL11A CPOX NFKB2 RMRP HBG1 ITPA CACNA1C CDIN1 TF CP
ATRX POLG SCARB2 UROS IL12B SLC46A1 NDUFB8 PTEN NT5C3A TNFRSF13C UGT1A10 OPA1 SRP54 SLC22A5 RHD AASS SORCS2 COX6B1 COA8 NDUFS1 UBR1 FAM111A CCND1 AGXT PIEZO1
SLC19A2 PCCB HMOX1 OR51B5 DKC1 PSMB9 STEAP3 KCNN4 MLX HP TMEM67 GDF2 CLEC11A RPL9 TRNT1 RPS26 PARP1 NLRC4 PRL BTNL2 TBL1XR1 NRAS GBA1 XRCC4 ATP11C
RAG1 RAG2 TALDO1 AMN CLCN7 DBH BRCA1 ABCA1 IRX5 COX15 TMPRSS6 CD59 TCN2 LYRM7 VPS33A FAS TPI1 CD81 OR51I2 SCO2 IRF2BP2 LPIN2 NPPB HBD DNAJC21
ATP7A PTH FASTKD2 TTR GPI ERF UGT1A5 ERCC2 GSR UROD HBA2 PFKM RPL15 TEK SLC14A1 SDHB OCRL KIF1B VCAM1 SDHC TACO1 IFNA2 DRC9 CDCA7 LINC01847
WFS1 ABCG5 UGT1A8 GNPTAB CTSK SRD5A3 SARS2 BCL10 ACVRL1 RPS28 SBDS APOA1 PDGFRA WAS HBB FCGR2A LCAT DHODH FERMT3 ALDOA RPS27A MMUT PRF1 GATA1 HLA-B
ACTN4 NFKB1 PGM3 UGT1A3 PCNT TNFSF12 GREM1 IL2 CR2 TNF TINF2 FANCM RPL19 COG1 CD19 HLA-DQB1 TYMS JAK2 COL7A1 NDUFS7 COL17A1 FOXP3 NPHP4 SAMD9 SMPD1
NDUFAF2 FANCC SLCO2A1 MUC1 MS4A1 SOD2 FECH MMP1 TNFSF11 CDK6 MMAA COX4I2 HMGCL PDHA1 RRM2B LYST NHP2 FERMT1 F2 RPL18 ATP7B CA2 RPL26 MUC4 PHKG2
TREX1 RNF113A ENG RPL31 RPL35A SMAD4 RECQL4 TFR2 NDUFS2 PLEC PCCA MAD2L2 PTH1R NPHP1 LIPA LIPT1 STAT5B IGH MTHFD1 NHEJ1 SLC40A1 FANCE ADA2 CHD7 COX8A
XIAP ALAS2 COQ2 NABP1 CISD2 GLA CUBN BCOR WT1 MPL PRKCD UGT1A9 FANCA AIRE

Gene set: Anemia
